Gene set: Branchiootic syndrome ORPHA:52429
Species: Homo sapiens
Database: Enrichr library Orphanet Augmented 2021
Set type: genes associated with a disease
Resource: http://www.orphadata.org/

Genes (102):
- GLI2 (GLI family zinc finger 2)
- ODAD2 (outer dynein arm docking complex subunit 2)
- MAP1B (microtubule associated protein 1B)
- OBSL1 (obscurin like cytoskeletal adaptor 1)
- ZFHX4 (zinc finger homeobox 4)
- TMEM237 (transmembrane protein 237)
- SIX2 (SIX homeobox 2)
- FAT1 (FAT atypical cadherin 1)
- RASSF8 (Ras association domain family member 8)
- RAI14 (retinoic acid induced 14)
- TSPAN6 (tetraspanin 6)
- NFIB (nuclear factor I B)
- EYA4 (EYA transcriptional coactivator and phosphatase 4)
- RBFOX2 (RNA binding fox-1 homolog 2)
- LIFR (LIF receptor subunit alpha)
- UACA (uveal autoantigen with coiled-coil domains and ankyrin repeats)
- LRRIQ1 (leucine rich repeats and IQ motif containing 1)
- ADGRL2 (adhesion G protein-coupled receptor L2)
- ANTXR1 (ANTXR cell adhesion molecule 1)
- CAP2 (cyclase associated actin cytoskeleton regulatory protein 2)
- PARVA (parvin alpha)
- EGFR (epidermal growth factor receptor)
- TUSC3 (tumor suppressor candidate 3)
- OSBPL6 (oxysterol binding protein like 6)
- MARK1 (microtubule affinity regulating kinase 1)
- WWTR1 (WW domain containing transcription regulator 1)
- MPDZ (multiple PDZ domain crumbs cell polarity complex component)
- IRX5 (iroquois homeobox 5)
- DNAH5 (dynein axonemal heavy chain 5)
- ENOX1 (ecto-NOX disulfide-thiol exchanger 1)
- NCKAP1 (NCK associated protein 1)
- LRIG3 (leucine rich repeats and immunoglobulin like domains 3)
- TJP1 (tight junction protein 1)
- NPHP1 (nephrocystin 1)
- IRX3 (iroquois homeobox 3)
- SLIT2 (slit guidance ligand 2)
- GLI3 (GLI family zinc finger 3)
- CDON (cell adhesion associated, oncogene regulated)
- POPDC3 (popeye domain cAMP effector 3)
- CCN1 (cellular communication network factor 1)
- SERTAD4 (SERTA domain containing 4)
- DZIP1 (DAZ interacting zinc finger protein 1)
- GLRB (glycine receptor beta)
- FERMT2 (FERM domain containing kindlin 2)
- KIAA1549 (KIAA1549)
- PCDH7 (protocadherin 7)
- LCA5 (lebercilin LCA5)
- DYNC2H1 (dynein cytoplasmic 2 heavy chain 1)
- BOC (BOC cell adhesion associated, oncogene regulated)
- EYA1 (EYA transcriptional coactivator and phosphatase 1)
- FIGN (fidgetin, microtubule severing factor)
- BICC1 (BicC family RNA binding protein 1)
- PTPN14 (protein tyrosine phosphatase non-receptor type 14)
- PTPRG (protein tyrosine phosphatase receptor type G)
- MID1 (midline 1)
- LRRC49 (leucine rich repeat containing 49)
- RBM24 (RNA binding motif protein 24)
- KIRREL1 (kirre like nephrin family adhesion molecule 1)
- SIX4 (SIX homeobox 4)
- PTPN21 (protein tyrosine phosphatase non-receptor type 21)
- NR2F2 (nuclear receptor subfamily 2 group F member 2)
- CHST3 (carbohydrate sulfotransferase 3)
- ROBO1 (roundabout guidance receptor 1)
- ZNF462 (zinc finger protein 462)
- PFN2 (profilin 2)
- GULP1 (GULP PTB domain containing engulfment adaptor 1)
- SMARCA1 (SNF2 related chromatin remodeling ATPase 1)
- EFNA5 (ephrin A5)
- IFT81 (intraflagellar transport 81)
- AADAT (aminoadipate aminotransferase)
- ENAH (ENAH actin regulator)
- RNF150 (ring finger protein 150)
- GNG12 (G protein subunit gamma 12)
- EML1 (EMAP like 1)
- IFT22 (intraflagellar transport 22)
- RND3 (Rho family GTPase 3)
- FHOD3 (formin homology 2 domain containing 3)
- PYGO1 (pygopus family PHD finger 1)
- FRMD6 (FERM domain containing 6)
- TENM3 (teneurin transmembrane protein 3)
- FOXC1 (forkhead box C1)
- AMOTL2 (angiomotin like 2)
- DDAH1 (dimethylarginine dimethylaminohydrolase 1)
- PLS3 (plastin 3)
- RPGRIP1L (RPGRIP1 like)
- SIX1 (SIX homeobox 1)
- LARP6 (La ribonucleoprotein 6, translational regulator)
- TWIST1 (twist family bHLH transcription factor 1)
- TEAD1 (TEA domain transcription factor 1)
- PRKAA2 (protein kinase AMP-activated catalytic subunit alpha 2)
- BMPR1B (bone morphogenetic protein receptor type 1B)
- GXYLT2 (glucoside xylosyltransferase 2)
- YAP1 (Yes1 associated transcriptional regulator)
- MLF1 (myeloid leukemia factor 1)
- SNAI2 (snail family transcriptional repressor 2)
- PHKA1 (phosphorylase kinase regulatory subunit alpha 1)
- GPX8 (glutathione peroxidase 8 (putative))
- CACNA2D1 (calcium voltage-gated channel auxiliary subunit alpha2delta 1)
- PTPRU (protein tyrosine phosphatase receptor type U)
- DCBLD2 (discoidin, CUB and LCCL domain containing 2)
- TGFB2 (transforming growth factor beta 2)
- MAGI1 (membrane associated guanylate kinase, WW and PDZ domain containing 1)
